# dilated aortic sac

Organism: Mus musculus
Source: Mouse Genome Informatics, Mammalian Phenotype annotations of single-gene genotypes

abnormally stretched or widened aperture of the luminal space of the endothelial lined dilation that is located at the arterial pole of the heart just above (distal to) the truncus arteriosus in mammalian embryos; it is the primordial vascular channel from which the aortic arches (and eventually the dorsal aortae) arise; the aortic sac is homologous to the ventral aorta of gill-bearing vertebrates

Genes whose perturbation gives this phenotype (4):
- Ccm2 (cerebral cavernous malformation 2): Ccm2<Gt(RRG051)Byg>/Ccm2<Gt(RRG051)Byg> PMID:19151727
- Gng5 (G protein subunit gamma 5): Gng5<tm1.1Rbs>/Gng5<tm1.1Rbs> PMID:24599258
- Hand2 (heart and neural crest derivatives expressed 2): Hand2<tm1Dsr>/Hand2<tm1Dsr> PMID:9171826; Hand2<tm1.2Zllr>/Hand2<tm1.2Zllr> PMID:20386744
- Kcnh2 (potassium voltage-gated channel, subfamily H (eag-related), member 2): Kcnh2<tm1.1Hjd>/Kcnh2<tm1.1Hjd> PMID:18948620

Identifier: MP:0012511
Synonyms: aortic sac dilation; dilated aortic sacs
Parent terms: is a dilated vasculature; is a abnormal aortic sac morphology
